Disease: autosomal recessive progressive external ophthalmoplegia with mitochondrial DNA deletions 4
Species: Homo sapiens
Database: Alliance of Genome Resources disease annotations
Description: A chronic progressive external ophthalmoplegia characterized by adult onset of eye muscle weakness and proximal limb muscle weakness that has material basis in homozygous or compound heterozygous mutation in the DGUOK gene on chromosome 2p13.1.
Identifier: DOID:0111516
Synonyms: adult-onset multiple mitochondrial DNA deletion syndrome due to DGUOK deficiency; adult-onset multiple mtDNA deletion syndrome due to DGUOK deficiency; PEOB4; progressive external ophthalmoplegia, autosomal recessive 4
Parent terms: is a Progressive External Ophthalmoplegia with Mitochondrial DNA Deletions, Autosomal Recessive
Evidence codes: IAGP association of genotype and phenotype

Associated genes (1):
- DGUOK (deoxyguanosine kinase): implicated, IAGP
